HSPA1L (Homo sapiens): relations recorded in curated interaction databases

HSPA1L interacts with ABHD15 (BioGRID) [PMID 33961781]; AGR2 (BioGRID) [PMID 30575818]; AIMP2 (BioGRID) [PMID 31792442]; AIRE (BioGRID) [PMID 23443559]; AKTIP (BioGRID) [PMID 27512140]; ALDH3B1 (BioGRID) [PMID 26186194]; AMFR (BioGRID) [PMID 28759037]; ANKK1 (BioGRID) [PMID 33961781]; AP2M1 (BioGRID) [PMID 19380743]; ARFIP1 (BioGRID) [PMID 33957083]; ARIH2 (BioGRID) [PMID 31253590]; ARMC5 (BioGRID) [PMID 35687106]; ARRB2 (IntAct/BioGRID) [PMID 17620599]; ASNS (BioGRID) [PMID 33957083]; ATP5F1A (BioGRID) [PMID 22939629, 35831314]; ATXN3 (BioGRID) [PMID 30455355]; BAG1 (BioGRID) [PMID 34428256]; BAG3 (BioGRID) [PMID 23824909, 33957083]; BAG4 (IntAct/BioGRID) [PMID 25036637, 32296183]; BAG5 (BioGRID) [PMID 33957083]; BAP1 (BioGRID) [PMID 35446349]; BASP1 (BioGRID) [PMID 35831314]; BMI1 (IntAct/BioGRID) [PMID 34316702]; BRCA1 (BioGRID) [PMID 26831064]; BRD7 (BioGRID) [PMID 30940648].
HSPA1L interacts with BTF3 (BioGRID) [PMID 35271311]; CAMK1D (BioGRID) [PMID 22863883]; CAND1 (IntAct/BioGRID) [PMID 21145461]; CBL (BioGRID) [PMID 19380743]; CCAR2 (BioGRID) [PMID 26186194]; CCDC117 (BioGRID) [PMID 26186194]; CCDC142 (BioGRID) [PMID 33961781]; CCDC28B (IntAct/BioGRID) [PMID 27173435]; CCIN (BioGRID) [PMID 33961781]; CCND1 (BioGRID) [PMID 21654808]; CCND2 (BioGRID) [PMID 27371349]; CCNI2 (BioGRID) [PMID 26186194]; CDC20 (BioGRID) [PMID 23443559]; CDC5L (BioGRID) [PMID 22939629]; CDK3 (BioGRID) [PMID 26186194]; CEP250 (BioGRID) [PMID 23443559]; CEP57 (BioGRID) [PMID 23443559]; CFTR (IntAct/BioGRID) [PMID 17110338]; CHD4 (BioGRID) [PMID 28977666]; CHMP4C (BioGRID) [PMID 31586073]; CIT (BioGRID) [PMID 31586073]; CLPP (BioGRID) [PMID 31056398, 32628020]; CLTA (BioGRID) [PMID 33957083, 35271311]; CLTC (BioGRID) [PMID 33957083]; CLU (BioGRID) [PMID 22863883].
HSPA1L interacts with CMYA5 (IntAct) [PMID 19343720]; CNTNAP1 (BioGRID) [PMID 30792309]; COPS3 (BioGRID) [PMID 35831314]; COPS5 (IntAct/BioGRID) [PMID 18850735, 21145461, 35831314]; COPS6 (IntAct/BioGRID) [PMID 21145461]; COPS8 (BioGRID) [PMID 35831314]; CRK (BioGRID) [PMID 19380743]; CRY1 (IntAct) [PMID 23133559]; CUL1 (IntAct/BioGRID) [PMID 21145461]; CUL2 (IntAct/BioGRID) [PMID 21145461]; CUL3 (IntAct/BioGRID) [PMID 21145461]; CUL4A (IntAct/BioGRID) [PMID 21145461]; CUL4B (IntAct/BioGRID) [PMID 21145461]; CUL5 (IntAct/BioGRID) [PMID 21145461]; CUL7 (BioGRID) [PMID 31343991]; CYB5R3 (BioGRID) [PMID 22939629]; CYP2W1 (BioGRID) [PMID 26186194, 33961781]; CYTOR (BioGRID) [PMID 33282727]; DCAF1 (HPRD) [PMID 18332868]; DCP1A (BioGRID/HPRD) [PMID 16364915]; DCP1B (IntAct/BioGRID) [PMID 16364915]; DCUN1D1 (IntAct/BioGRID) [PMID 21145461]; DDX6 (HPRD) [PMID 16364915]; DENND2D (BioGRID) [PMID 26186194]; DHFR2 (BioGRID) [PMID 34079125].
HSPA1L interacts with DIS3 (BioGRID) [PMID 35831314]; DLAT (BioGRID) [PMID 22939629]; DNAJA1 (BioGRID) [PMID 33957083, 35271311]; DNAJA2 (BioGRID) [PMID 33957083]; DNAJA3 (BioGRID) [PMID 33957083]; DNAJB1 (BioGRID) [PMID 33957083, 35271311]; DNAJB11 (BioGRID) [PMID 33957083]; DNAJB12 (BioGRID) [PMID 33957083]; DNAJB14 (BioGRID) [PMID 33957083]; DNAJB2 (BioGRID) [PMID 33957083]; DNAJB4 (BioGRID) [PMID 33957083, 35271311]; DNAJB5 (BioGRID) [PMID 33957083]; DNAJB6 (BioGRID) [PMID 33957083]; DNAJB8 (BioGRID) [PMID 33957083]; DNAJC12 (BioGRID) [PMID 22939629, 33957083]; DNAJC13 (BioGRID) [PMID 33957083]; DNAJC19 (BioGRID) [PMID 22939629]; DNAJC3 (BioGRID) [PMID 33957083]; DNAJC5 (BioGRID) [PMID 33957083]; DNAJC5B (BioGRID) [PMID 33957083]; DNAJC7 (IntAct/BioGRID) [PMID 25036637, 33957083, 35271311]; DNAJC8 (BioGRID) [PMID 35271311]; DND1 (BioGRID) [PMID 26186194]; DNM1L (IntAct) [PMID 30914652]; DOCK7 (BioGRID) [PMID 35831314].
HSPA1L interacts with DPF3 (BioGRID) [PMID 26582913]; DVL2 (BioGRID) [PMID 34299191]; DYNLL1 (BioGRID) [PMID 35831314]; EDC3 (HPRD) [PMID 16364915]; EDC4 (HPRD) [PMID 16364915]; EDEM3 (BioGRID) [PMID 28366632]; EDRF1 (BioGRID) [PMID 33957083]; EEF1AKMT3 (BioGRID) [PMID 23349634]; EGFR (IntAct) [PMID 24189400]; EIF4G3 (BioGRID) [PMID 33957083]; ELP4 (BioGRID) [PMID 33961781]; EPB41L2 (BioGRID) [PMID 35831314]; EPN3 (BioGRID) [PMID 26186194]; EPS15 (BioGRID) [PMID 19380743]; ESR1 (IntAct/BioGRID) [PMID 21182205]; ESR2 (IntAct/BioGRID) [PMID 21951318]; FBXO43 (BioGRID) [PMID 34645483]; FCSK (BioGRID) [PMID 33961781]; FGFR1 (BioGRID) [PMID 18022941]; FIGNL1 (BioGRID) [PMID 22939629]; FKBP5 (BioGRID) [PMID 35271311]; FKBP8 (BioGRID) [PMID 33957083]; FZR1 (BioGRID) [PMID 33306668]; GABARAP (IntAct) [PMID 20562859]; GABARAPL1 (IntAct) [PMID 20562859].
HSPA1L interacts with GABARAPL2 (IntAct) [PMID 20562859]; GAN (BioGRID) [PMID 26460568]; GAPDH (BioGRID) [PMID 22863883]; GDI2 (BioGRID) [PMID 35271311]; GPS1 (BioGRID) [PMID 35831314]; GRB2 (IntAct/BioGRID) [PMID 12577067, 19380743]; H1-5 (IntAct/BioGRID) [PMID 30021884]; H2AX (IntAct/BioGRID) [PMID 20000738]; HACD3 (BioGRID) [PMID 22939629]; HADHA (HPRD) [PMID 18332868]; HAUS5 (BioGRID) [PMID 33961781]; HDAC6 (BioGRID) [PMID 23703321]; HEXIM1 (BioGRID) [PMID 29845934]; HIF1A (BioGRID) [PMID 28759037]; HNRNPA2B1 (BioGRID) [PMID 35271311]; HRAS (BioGRID) [PMID 30655611]; HSF1 (IntAct/BioGRID) [PMID 27173435]; HSP90AA1 (BioGRID) [PMID 19875381]; HSP90AB1 (BioGRID) [PMID 35831314]; HSPA1A (BioGRID) [PMID 22939629, 32687490, 33957083, 33961781]; HSPA1B (BioGRID) [PMID 22939629, 32687490, 33957083, 33961781]; HSPA4 (BioGRID) [PMID 35271311]; HSPA5 (BioGRID/HPRD) [PMID 18332868, 22863883, 22939629, 35831314]; HSPA6 (BioGRID) [PMID 22939629, 35831314]; HSPA7 (BioGRID) [PMID 22939629, 32687490, 33957083, 33961781].
HSPA1L interacts with HSPA8 (IntAct/BioGRID/HPRD) [PMID 18332868, 29568061]; HSPBP1 (BioGRID) [PMID 33957083]; HSPH1 (BioGRID) [PMID 35271311]; ID2 (BioGRID) [PMID 26735018]; IKBKB (IntAct) [PMID 14743216]; IKBKG (IntAct) [PMID 14743216]; ILK (BioGRID) [PMID 33961781]; INPPL1 (BioGRID) [PMID 19380743]; IPO7 (BioGRID) [PMID 22863883]; JAZF1 (IntAct) [PMID 35016035]; JUN (IntAct) [PMID 25609649]; KCTD13 (BioGRID) [PMID 26186194]; KGD4 (BioGRID) [PMID 22939629]; KIAA2013 (BioGRID) [PMID 22939629]; KLHL34 (BioGRID) [PMID 33961781]; LARP7 (BioGRID) [PMID 29845934]; LINC01554 (BioGRID) [PMID 30809309]; LPGAT1 (BioGRID) [PMID 26186194]; LRRC28 (BioGRID) [PMID 26186194, 33961781]; MAP1LC3A (IntAct) [PMID 20562859]; MAP1LC3B (IntAct/BioGRID) [PMID 20562859, 31006538]; MAP3K1 (IntAct/BioGRID) [PMID 14743216, 25241761]; MAP3K14 (IntAct) [PMID 14743216]; MAP3K3 (IntAct) [PMID 14743216]; MAP3K7 (IntAct/BioGRID) [PMID 14743216, 25241761].
HSPA1L interacts with MAP3K8 (IntAct) [PMID 14743216]; MAPRE2 (IntAct/BioGRID) [PMID 27173435]; MAPT (IntAct) [PMID 26269332]; MCAM (BioGRID) [PMID 22939629]; MCM2 (BioGRID) [PMID 25963833]; MCM5 (BioGRID) [PMID 25963833]; MED10 (IntAct) [PMID 15175163]; MED19 (IntAct) [PMID 15175163]; MED26 (IntAct) [PMID 15175163]; MED29 (IntAct) [PMID 15175163]; MED9 (IntAct) [PMID 15175163]; MEPCE (BioGRID) [PMID 29845934]; METTL21A (BioGRID) [PMID 23349634]; METTL21C (BioGRID) [PMID 23349634]; METTL22 (BioGRID) [PMID 23349634]; MLF2 (BioGRID) [PMID 33957083]; MRGBP (IntAct) [PMID 12963728]; MRPL1 (BioGRID) [PMID 22939629]; MYC (BioGRID) [PMID 29467282]; MYH9 (BioGRID) [PMID 35831314]; NCKIPSD (BioGRID) [PMID 35831314]; NDUFB7 (BioGRID) [PMID 22939629]; NDUFB9 (BioGRID) [PMID 22939629]; NDUFS2 (BioGRID) [PMID 22939629]; NDUFV1 (BioGRID) [PMID 22939629].
HSPA1L interacts with NEDD1 (BioGRID) [PMID 23443559]; NEDD8 (IntAct/BioGRID) [PMID 21145461]; NEK2 (BioGRID) [PMID 29863498]; NEK4 (IntAct/BioGRID) [PMID 25798074]; NEK8 (IntAct/BioGRID) [PMID 26638075]; NF2 (HPRD) [PMID 18332868]; NFKB1 (IntAct/BioGRID) [PMID 25241761, 25609649]; NFKB2 (IntAct) [PMID 14743216]; NFKBIA (IntAct) [PMID 14743216]; NFKBIB (IntAct) [PMID 14743216]; NFKBIE (IntAct) [PMID 14743216]; NINL (IntAct/BioGRID) [PMID 26638075]; NPHP4 (IntAct/BioGRID) [PMID 26638075]; NTRK1 (IntAct/BioGRID) [PMID 35384245]; NUCB2 (BioGRID) [PMID 22863883]; NUP214 (BioGRID) [PMID 22939629]; OLR1 (IntAct) [PMID 15792802]; OPALIN (BioGRID) [PMID 33961781]; PCBP1 (BioGRID) [PMID 35102251]; PCK1 (BioGRID) [PMID 21726808]; PHB1 (BioGRID) [PMID 27025967]; PIGS (BioGRID) [PMID 22939629]; PIK3R2 (BioGRID) [PMID 19380743]; PINK1 (BioGRID) [PMID 31300519]; PNMA6A (BioGRID) [PMID 33961781].
HSPA1L interacts with POC1A (BioGRID) [PMID 26186194]; PPP1CA (IntAct/BioGRID) [PMID 27173435]; PPP1CC (BioGRID) [PMID 33957083]; PRDM14 (BioGRID) [PMID 29178343]; PRKN (BioGRID) [PMID 24244333, 35256949]; PRODH (BioGRID) [PMID 33961781]; PRPF40A (BioGRID) [PMID 33957083]; PSMA3 (BioGRID) [PMID 22079093]; PTEN (BioGRID) [PMID 21532586]; PTMA (BioGRID) [PMID 30719818]; PTPN7 (IntAct/BioGRID) [PMID 28330616]; PTPRF (BioGRID) [PMID 25458010]; RAB11A (BioGRID) [PMID 22939629]; RANBP2 (BioGRID) [PMID 22939629]; RAP1GDS1 (BioGRID) [PMID 22863883]; RBM39 (BioGRID) [PMID 28302793]; RBX1 (BioGRID) [PMID 30349055]; REC8 (IntAct/BioGRID) [PMID 24981860]; RECQL4 (BioGRID) [PMID 29229926]; REL (IntAct) [PMID 14743216]; RELA (IntAct/BioGRID) [PMID 14743216, 25241761]; RELB (IntAct) [PMID 14743216]; RETSAT (BioGRID) [PMID 33961781]; RIN3 (IntAct/BioGRID) [PMID 32552912]; RIOK1 (BioGRID) [PMID 21081503].
HSPA1L interacts with RIPK1 (IntAct) [PMID 14743216]; RIPK2 (IntAct) [PMID 14743216]; RIPK3 (IntAct) [PMID 14743216]; RNF43 (BioGRID) [PMID 35676246]; RPL3 (BioGRID) [PMID 22939629]; RRBP1 (BioGRID) [PMID 22939629]; RUFY1 (BioGRID) [PMID 36282215]; RUVBL1 (BioGRID) [PMID 17643375]; RUVBL2 (BioGRID) [PMID 17643375]; SEC61B (HPRD) [PMID 18332868]; SHC1 (BioGRID) [PMID 19380743]; SHMT1 (BioGRID) [PMID 22939629]; SIRT1 (IntAct/BioGRID) [PMID 19343720]; SIRT3 (IntAct/BioGRID) [PMID 19343720]; SIRT6 (BioGRID) [PMID 24169447]; SKI (BioGRID) [PMID 25670202]; SLC25A23 (BioGRID) [PMID 33961781]; SLC25A3 (BioGRID) [PMID 22939629]; SMAP1 (BioGRID) [PMID 26186194]; SNCA (IntAct/BioGRID) [PMID 26496610]; SNW1 (BioGRID) [PMID 33957083]; SOHLH1 (BioGRID) [PMID 33961781]; SOST (IntAct/BioGRID) [PMID 22206666]; SPDL1 (BioGRID) [PMID 30258100]; SPRTN (BioGRID) [PMID 33567341].
HSPA1L interacts with ST13 (BioGRID) [PMID 33957083]; STAU1 (BioGRID) [PMID 23125841]; STIP1 (BioGRID) [PMID 33957083]; STK4 (IntAct) [PMID 23386615]; STOML2 (BioGRID) [PMID 22939629]; STUB1 (IntAct/BioGRID) [PMID 25036637, 33957083]; TAB1 (IntAct/BioGRID) [PMID 14743216, 25241761]; TANK (IntAct) [PMID 14743216]; TBC1D22A (BioGRID) [PMID 26186194]; TEDC1 (BioGRID) [PMID 33961781]; TET2 (BioGRID) [PMID 29735542]; TFCP2 (BioGRID) [PMID 31501420]; TNFAIP1 (BioGRID) [PMID 26186194, 33961781]; TNFRSF1A (IntAct) [PMID 14743216]; TNFRSF1B (IntAct) [PMID 14743216]; TOMM22 (BioGRID) [PMID 22939629]; TOMM34 (BioGRID) [PMID 33957083]; TOMM70 (IntAct) [PMID 34232536]; TP53 (IntAct/BioGRID) [PMID 17184779, 23443559, 25241761, 31152661]; TPT1 (IntAct) [PMID 27607350]; TRADD (IntAct) [PMID 14743216]; TRAF1 (IntAct) [PMID 14743216]; TRAF2 (IntAct/BioGRID) [PMID 14743216, 25241761]; TRAF3IP1 (IntAct/BioGRID) [PMID 20391533]; TRAF6 (IntAct) [PMID 14743216].
HSPA1L interacts with TRIM25 (BioGRID) [PMID 24399297]; TRIM33 (BioGRID) [PMID 36261009]; TRIM38 (IntAct/BioGRID) [PMID 32296183]; TRMU (BioGRID) [PMID 33961781]; TTLL3 (BioGRID) [PMID 26186194]; TUBA1A (IntAct) [PMID 27291054]; TUBB3 (IntAct) [PMID 27291054]; TUBG1 (BioGRID) [PMID 23443559]; TXN2 (BioGRID) [PMID 22939629]; UBASH3B (BioGRID) [PMID 19380743]; UBE2M (BioGRID) [PMID 33957083]; UBE2S (BioGRID) [PMID 27593939]; UBL4A (BioGRID) [PMID 23246001]; UBQLN1 (BioGRID) [PMID 22863883]; UBQLN2 (BioGRID) [PMID 30442662]; UHRF2 (BioGRID) [PMID 27129234]; UQCRC1 (BioGRID) [PMID 22939629]; URGCP (BioGRID) [PMID 33961781]; USP11 (BioGRID) [PMID 33567341, 33957083]; VASH1 (BioGRID) [PMID 26186194]; XPO1 (BioGRID) [PMID 22863883]; YAP1 (BioGRID) [PMID 31501420]; YWHAZ (IntAct) [PMID 15161933]; ZBTB1 (BioGRID) [PMID 24657165]; ZEB1 (BioGRID) [PMID 34462429].
HSPA1L interacts with ZRANB2 (HPRD) [PMID 18332868]; ZUP1 (BioGRID) [PMID 29563501].